# detached acrosome

Organism: Mus musculus (genes given as human orthologs)
Source: Harmonizome dataset MPO Gene-Phenotype Associations
Set type: phenotype
Association: gene-phenotype associations from phenotyping studies of knockout mice
Measurement: association by various assays depending on phenotype

detachment or loss of adhesion of the acrosome cap from the sperm head nucleus (Mammalian Phenotype Ontology, MP_0009231)

Genes (12):
NCOA2, SEPTIN12, RXRB, AURKC, RIMBP3, FHL5, GOPC, TNP2, FSHR, DPY19L2, CSNK2A2, H1-7

Link: http://www.informatics.jax.org/searches/Phat.cgi?id=MP:0009231
